Relations of Homo sapiens LGALS7B in curated interaction databases, through Pathway Commons

LGALS7B interacts with ACTA2 (BioGRID) [PMID 24981860]; ACVR2A (IntAct) [PMID 32707033]; ADH1C (BioGRID) [PMID 33961781]; ADSS2 (IntAct/BioGRID) [PMID 28514442, 33961781]; AEBP2 (IntAct/BioGRID) [PMID 27705803]; AGPAT1 (BioGRID) [PMID 33961781]; ANXA2 (BioGRID) [PMID 24981860]; APAF1 (IntAct/BioGRID) [PMID 28514442]; APLP2 (BioGRID) [PMID 33961781]; ATP6AP2 (BioGRID) [PMID 33961781]; BPHL (BioGRID) [PMID 33961781]; BRAF (BioGRID) [PMID 33961781]; BTRC (BioGRID) [PMID 37689310]; C18orf21 (BioGRID) [PMID 33961781]; C1orf35 (BioGRID) [PMID 33961781]; CA12 (IntAct/HPRD) [PMID 16169070]; CALML3 (BioGRID) [PMID 24981860]; CALML5 (BioGRID) [PMID 24981860]; CCNC (BioGRID) [PMID 33961781]; CCR1 (BioGRID) [PMID 33961781]; CDC42 (BioGRID) [PMID 31478661]; CDK15 (BioGRID) [PMID 33961781]; CDK2 (BioGRID) [PMID 21319273]; CERS3 (BioGRID) [PMID 33961781]; CHD3 (BioGRID) [PMID 28977666].
LGALS7B interacts with CHD4 (BioGRID) [PMID 28977666]; CHMP4C (BioGRID) [PMID 31586073]; CLK4 (IntAct) [PMID 32707033]; COLEC12 (BioGRID) [PMID 33961781]; COPS5 (BioGRID) [PMID 21145461]; CRYM (BioGRID) [PMID 33961781]; CSGALNACT1 (BioGRID) [PMID 33961781]; CSPG4 (BioGRID) [PMID 33961781]; CTSD (BioGRID) [PMID 24981860]; CYLD (BioGRID) [PMID 27591049]; DAG1 (IntAct) [PMID 30914516]; DCAF6 (BioGRID) [PMID 37689310]; DDIT4L (IntAct) [PMID 32296183]; DDX19B (IntAct/BioGRID) [PMID 28514442, 33961781]; DDX39B (BioGRID) [PMID 32989256]; DEPTOR (BioGRID) [PMID 35216969]; DKK2 (BioGRID) [PMID 33961781]; DOCK7 (IntAct/BioGRID) [PMID 28514442]; DOCK8 (IntAct/BioGRID) [PMID 32203420]; DPYSL2 (IntAct/BioGRID) [PMID 28514442, 33961781]; DPYSL4 (IntAct/BioGRID) [PMID 28514442, 33961781]; DPYSL5 (IntAct/BioGRID) [PMID 28514442, 33961781]; DSP (BioGRID) [PMID 24981860]; E2F6 (IntAct/BioGRID) [PMID 27705803, 33961781]; EIF2B5 (BioGRID) [PMID 33961781].
LGALS7B interacts with ELAC2 (BioGRID) [PMID 33961781]; ERCC3 (BioGRID) [PMID 33961781]; ESR1 (IntAct/BioGRID) [PMID 21182205]; EZH2 (BioGRID) [PMID 24457600]; FABP5 (BioGRID) [PMID 24981860]; FAIM2 (BioGRID) [PMID 33961781]; FANCD2 (BioGRID) [PMID 31180492]; FBXW7 (BioGRID) [PMID 33658012]; FCF1 (IntAct/BioGRID) [PMID 28514442, 33961781]; FN1 (BioGRID) [PMID 33961781]; FNDC1 (BioGRID) [PMID 33961781]; FNDC5 (BioGRID) [PMID 33961781]; FOXO1 (BioGRID) [PMID 36964488]; FUNDC2 (BioGRID) [PMID 33961781]; FZR1 (BioGRID) [PMID 33306668]; G3BP1 (BioGRID) [PMID 24981860]; GAB1 (IntAct/BioGRID) [PMID 28514442, 33961781]; GABARAPL1 (IntAct) [PMID 20562859]; GDF5 (BioGRID) [PMID 33961781]; GOT1 (BioGRID) [PMID 33961781]; GUCY1A1 (BioGRID) [PMID 33961781]; HCN1 (BioGRID) [PMID 33961781]; HECW2 (BioGRID) [PMID 24163370]; HEG1 (BioGRID) [PMID 33961781]; HIRA (BioGRID) [PMID 27217568].
LGALS7B interacts with HNRNPA1 (BioGRID) [PMID 25324306]; HRAS (IntAct/BioGRID) [PMID 30194290]; HSPA6 (IntAct/BioGRID) [PMID 32296183]; HSPB1 (BioGRID) [PMID 24981860]; IFI16 (BioGRID) [PMID 25693804]; IFNA4 (BioGRID) [PMID 33961781]; IGSF3 (BioGRID) [PMID 33961781]; INSIG2 (BioGRID) [PMID 19815544]; INTS14 (IntAct/BioGRID) [PMID 28514442, 33961781]; IRAK4 (IntAct) [PMID 32707033]; IVL (BioGRID) [PMID 24981860]; JADE1 (IntAct/BioGRID) [PMID 24981860]; JUP (BioGRID) [PMID 24981860]; KAT7 (BioGRID) [PMID 24981860]; KATNIP (IntAct) [PMID 26714646]; KIAA1549 (BioGRID) [PMID 33961781]; KLHL11 (BioGRID) [PMID 33961781]; KLHL8 (IntAct/BioGRID) [PMID 28514442, 33961781]; KRI1 (BioGRID) [PMID 24981860]; KRR1 (IntAct/BioGRID) [PMID 24981860]; LAMA1 (BioGRID) [PMID 33961781]; LAMA4 (BioGRID) [PMID 33961781]; LAMB1 (BioGRID) [PMID 33961781]; LNPEP (BioGRID) [PMID 33961781]; LOXL2 (BioGRID) [PMID 31409639].
LGALS7B interacts with LSM2 (IntAct/BioGRID) [PMID 32296183]; LUCAT1 (BioGRID) [PMID 30690837]; LZTR1 (BioGRID) [PMID 33961781]; MAP3K3 (IntAct) [PMID 14743216]; MAPK1 (IntAct) [PMID 32707033]; MBNL1 (BioGRID) [PMID 33961781]; MCM2 (BioGRID) [PMID 25963833]; METTL3 (IntAct/BioGRID) [PMID 28514442]; METTL6 (BioGRID) [PMID 33961781]; MKS1 (IntAct/BioGRID) [PMID 28514442, 33961781]; MTPAP (IntAct/BioGRID) [PMID 28514442, 33961781]; MYC (IntAct/BioGRID) [PMID 21150319, 29467282, 36424410]; NAMPT (IntAct/BioGRID) [PMID 28514442, 33961781]; NEK8 (IntAct) [PMID 32707033]; NID2 (BioGRID) [PMID 33961781]; NRSN1 (BioGRID) [PMID 33961781]; OPN5 (BioGRID) [PMID 33961781]; OR2A4 (BioGRID) [PMID 33961781]; PALD1 (IntAct/BioGRID) [PMID 28514442]; PCGF5 (IntAct/BioGRID) [PMID 27705803]; PDE4DIP (IntAct/BioGRID) [PMID 28514442, 33961781]; PHF11 (BioGRID) [PMID 33961781]; PIGT (BioGRID) [PMID 33961781]; PIK3C3 (IntAct/BioGRID) [PMID 28514442, 33961781]; PIM3 (IntAct) [PMID 32707033].
LGALS7B interacts with PINK1 (BioGRID) [PMID 31300519, 33961781]; PKD1 (BioGRID) [PMID 33961781]; PKN2 (IntAct/BioGRID) [PMID 28514442, 32707033, 33961781]; PML (BioGRID) [PMID 34795231]; POC5 (IntAct) [PMID 30845169]; PODXL (BioGRID) [PMID 33961781]; POF1B (BioGRID) [PMID 24981860]; POLA2 (IntAct/BioGRID) [PMID 28514442, 33961781]; POLE2 (IntAct/BioGRID) [PMID 28514442, 33961781]; PPARG (BioGRID) [PMID 30699358]; PPP2R2B (BioGRID) [PMID 33961781]; PRDM4 (IntAct/BioGRID) [PMID 24981860]; PRPF8 (BioGRID) [PMID 28515276]; PTDSS1 (BioGRID) [PMID 33961781]; PTPRJ (BioGRID) [PMID 33961781]; PTPRK (BioGRID) [PMID 33961781]; RBM24 (IntAct/BioGRID) [PMID 26186194, 28514442, 33961781]; RCCD1 (IntAct/BioGRID) [PMID 24981860]; RHBDD1 (BioGRID) [PMID 33961781]; RHEB (IntAct/BioGRID) [PMID 28514442]; RIPPLY3 (BioGRID) [PMID 33961781]; RMC1 (IntAct/BioGRID) [PMID 33144569]; RND1 (BioGRID) [PMID 31871319]; RNF115 (BioGRID) [PMID 33961781]; RNF8 (BioGRID) [PMID 35831895].
LGALS7B interacts with RNLS (IntAct) [PMID 30456273]; S100A8 (BioGRID) [PMID 24981860]; S100A9 (BioGRID) [PMID 24981860]; SARAF (BioGRID) [PMID 33961781]; SCARA3 (BioGRID) [PMID 33961781]; SDK1 (BioGRID) [PMID 33961781]; SDK2 (BioGRID) [PMID 33961781]; SERPINB3 (BioGRID) [PMID 24981860]; SERPINB4 (BioGRID) [PMID 24981860]; SERPINB5 (BioGRID) [PMID 24981860]; SETD4 (IntAct/BioGRID) [PMID 24981860]; SFMBT1 (IntAct/BioGRID) [PMID 24981860]; SFN (BioGRID) [PMID 24981860]; SLC12A7 (BioGRID) [PMID 33961781]; SLC25A6 (BioGRID) [PMID 33961781]; SLC37A4 (BioGRID) [PMID 33961781]; SMC3 (BioGRID) [PMID 31010829]; SSBP1 (IntAct/BioGRID) [PMID 32296183]; SSBP2 (BioGRID) [PMID 33961781]; SSUH2 (BioGRID) [PMID 33961781]; ST6GALNAC6 (BioGRID) [PMID 33961781]; STAG2 (BioGRID) [PMID 31010829]; STX17 (BioGRID) [PMID 33961781]; SUZ12 (BioGRID) [PMID 24457600]; TAB1 (IntAct/BioGRID) [PMID 32296183].
LGALS7B interacts with TBC1D22B (IntAct/BioGRID) [PMID 28514442, 33961781]; TCF3 (BioGRID) [PMID 22354994]; TEX14 (IntAct) [PMID 32707033]; TGM5 (IntAct/BioGRID) [PMID 32296183]; TNIP1 (BioGRID) [PMID 36898370]; TRIM25 (BioGRID) [PMID 29117863]; TRIM67 (BioGRID) [PMID 36215168]; TRPC4AP (BioGRID) [PMID 37689310]; TUBA1B (BioGRID) [PMID 33961781]; TUBA3C (IntAct/BioGRID) [PMID 28514442, 33961781]; TUBA3D (IntAct) [PMID 28514442]; TUBA4A (IntAct/BioGRID) [PMID 28514442]; TUBB3 (IntAct/BioGRID) [PMID 28514442]; TUBB8 (IntAct/BioGRID) [PMID 28514442, 33961781]; TUBG1 (BioGRID) [PMID 23443559]; UPK1A (BioGRID) [PMID 33961781]; USP1 (IntAct/BioGRID) [PMID 19615732]; USP15 (IntAct/BioGRID) [PMID 19615732]; USP38 (IntAct/BioGRID) [PMID 19615732]; USP4 (IntAct/BioGRID) [PMID 28514442, 33961781]; VCAN (BioGRID) [PMID 33961781]; VPS13B (IntAct/BioGRID) [PMID 28514442, 33961781]; WIPI1 (IntAct/BioGRID) [PMID 20562859]; XPO1 (BioGRID) [PMID 26673895]; YAF2 (IntAct/BioGRID) [PMID 32296183].
LGALS7B interacts with YES1 (IntAct) [PMID 32707033]; ZC3HC1 (BioGRID) [PMID 33961781]; ZDHHC19 (BioGRID) [PMID 33961781]; ZRANB1 (BioGRID) [PMID 35944360]; ZSCAN12 (BioGRID) [PMID 33961781]; ZSCAN20 (IntAct/BioGRID) [PMID 28514442, 33961781].